outward rectifier potassium channel activity
Mus musculus, Gene Ontology annotations

Enables the transmembrane transfer of a potassium ion by an outwardly-rectifying voltage-gated channel. An outwardly rectifying current-voltage relation is one where at any given driving force the outward flow of K+ ions exceeds the inward flow for the opposite driving force.

Identifier: GO:0015271
Parent terms: is a voltage-gated potassium channel activity
Child terms with annotated genes: A-type (transient outward) potassium channel activity (4)
Aspect: molecular function
Evidence codes: IBA biological aspect of ancestor; IDA direct assay; IEA electronic annotation; IMP mutant phenotype; ISO sequence orthology; ISS sequence or structural similarity; NAS non-traceable author statement

Genes annotated directly (15):
- Kcna2 (potassium voltage-gated channel, shaker-related subfamily, member 2): enables, ISO; IEA
- Kcna3 (potassium voltage-gated channel, shaker-related subfamily, member 3): enables, ISO
- Kcna5 (potassium voltage-gated channel, shaker-related subfamily, member 5): enables, ISO; IEA
- Kcnb1 (potassium voltage gated channel, Shab-related subfamily, member 1): enables, ISO; IEA
- Kcnk10 (potassium channel, subfamily K, member 10): enables, ISS; IBA; IEA; ISO
- Kcnk16 (potassium channel, subfamily K, member 16): enables, IBA; ISO
- Kcnk18 (potassium channel, subfamily K, member 18): enables, IBA; IEA; ISO
- Kcnk2 (potassium channel, subfamily K, member 2): enables, IDA PMID:22726831; ISS; IBA; ISO
- Kcnk3 (potassium channel, subfamily K, member 3): enables, ISS; IBA; IEA; ISO
- Kcnk4 (potassium channel, subfamily K, member 4): enables, ISS; IBA; ISO
- Kcnk5 (potassium channel, subfamily K, member 5): enables, ISO
- Kcnk9 (potassium channel, subfamily K, member 9): enables, IDA PMID:30416196; IMP PMID:36070380; ISS; IBA; 2 more
- Kcnq1 (potassium voltage-gated channel, subfamily Q, member 1): enables, ISS; IBA; ISO; IEA
- Kcnt1 (potassium channel, subfamily T, member 1): enables, ISS; IBA; ISO; IEA
- Pkd2 (polycystin 2, transient receptor potential cation channel): enables, IMP PMID:27760766

Genes annotated directly: enables, IBA (4):
- Kcnk6 (potassium inwardly-rectifying channel, subfamily K, member 6)
- Kcnt2 (potassium channel, subfamily T, member 2)
- Kcnk13 (potassium channel, subfamily K, member 13)
- Kcnk7 (potassium channel, subfamily K, member 7)

Complexes and other annotated entities (1):
- KCNQ1-KCNE1 I(Ks) channel complex: enables, NAS PMID:20974964

Further genes annotated to more specific terms (4):
Kcnd1, Kcnd2, Kcnd3, Kcnip2
